Curated Gene Ontology annotations of one organism
Evidence codes: EXP inferred from experiment; ISS sequence or structural similarity

cytoplasm (cellular component, GO:0005737)
- pdxA (4-hydroxythreonine-4-phosphate dehydrogenase): located in, ISS

glycerol metabolic process (biological process, GO:0006071)
- glpK (Glycerol kinase): involved in, ISS

4-hydroxythreonine-4-phosphate dehydrogenase activity (molecular function, GO:0050570)
- pdxA: enables, ISS

dihydroorotase activity (molecular function, GO:0004151)
- pyrC (Putative dihydroorotase): enables, ISS

glycerol kinase activity (molecular function, GO:0004370)
- glpK: enables, ISS

glycine-tRNA ligase activity (molecular function, GO:0004820)
- glyQS (Glycine--tRNA ligase): enables, ISS

homoserine O-acetyltransferase activity (molecular function, GO:0004414)
- metXA (Bifunctional methionine biosynthesis protein MetXA/MetW): enables, EXP PMID:28581482

protein dimerization activity (molecular function, GO:0046983)
- glyQS: enables, ISS

Organism: Rhodopirellula baltica SH 1
